Compound: DIFAMILAST
Species: Homo sapiens
Database: Probes & Drugs

Targets (4):
- PDE4A (phosphodiesterase 4A): inhibitor; drug target
- PDE4B (phosphodiesterase 4B): inhibitor; drug target
- PDE4C (phosphodiesterase 4C): inhibitor; drug target
- PDE4D (phosphodiesterase 4D): inhibitor; biochemical pActivity 7.3
